Potato virus Y strain YO: curated Gene Ontology annotations
Source: UniProt-GOA
Evidence codes: ISS sequence or structural similarity

host cell cytoplasm (cellular component, GO:0030430)
- P11897 (Genome polyprotein): located in, ISS
